# TG(20:0/20:5(5Z,8Z,11Z,14Z,17Z)/18:1(11Z))

Organism: Homo sapiens
Source: Harmonizome dataset HMDB Metabolites of Enzymes
Set type: metabolite
Association: protein-metabolite associations by manual literature curation
Measurement: association by literature curation

Genes (34):
MOGAT2 APOA4 CES1 LIPG CEL APOC3 PNPLA3 MTTP CPT1B SLC27A1 CETP PNLIPRP1 MOGAT1 LIPA P4HB APOB PLB1 PNPLA4 APOA1 MGLL LIPF APOE PNLIPRP2 LIPC LIPE
DGAT2 CPT1A APOA5 CPT2 DGAT1 LPL MOGAT3 CD36 PNLIP

Link: http://www.hmdb.ca/metabolites/HMDB46158
